Gene set: fdps
Organism: Homo sapiens
Source: Harmonizome dataset GeneRIF Biological Term Annotations
Set type: biological term
Association: gene-biological term associations from literature-supported statements describing functions of genes
Measurement: association by literature curation
farnesyl diphosphate synthase. This gene encodes an enzyme that catalyzes the production of geranyl pyrophosphate and farnesyl pyrophosphate from isopentenyl pyrophosphate and dimethylallyl pyrophosphate. The resulting product, farnesyl pyrophosphate, is a key intermediate in cholesterol and sterol biosynthesis, a substrate for protein farnesylation and geranylgeranylation, and a ligand or agonist for certain hormone receptors and growth receptors. Drugs that inhibit this enzyme prevent the post-translational modifications of small GTPases and have been used to treat diseases related to bone resorption. Multiple pseudogenes have been found on chromosomes 1, 7, 14, 15, 21 and X. Multiple transcript variants encoding different isoforms have been found for this gene.[provided by RefSeq, Oct 2008] (NCBI Entrez Gene Database, 2224)

Genes (2):
FDPS, LRP5
